# protein peptidyl-prolyl isomerization

Organism: Homo sapiens
Source: Harmonizome dataset GO Biological Process Annotations 2023
Set type: biological process
Association: gene-biological process associations from curated gene annotations
Measurement: association by literature curation

The modification of a protein by cis-trans isomerization of a proline residue. (Gene Ontology, GO_0000413)

Genes (23):
- PPIAL4A (peptidylprolyl isomerase A like 4A)
- PPIL6 (peptidylprolyl isomerase like 6)
- PPIL1 (peptidylprolyl isomerase like 1)
- PPIE (peptidylprolyl isomerase E)
- FKBP1B (FKBP prolyl isomerase 1B)
- PPIAL4E (peptidylprolyl isomerase A like 4E)
- PPIF (peptidylprolyl isomerase F)
- PPID (peptidylprolyl isomerase D)
- FKBP1A (FKBP prolyl isomerase 1A)
- PPIA (peptidylprolyl isomerase A)
- PIN1 (peptidylprolyl cis/trans isomerase, NIMA-interacting 1)
- PPWD1 (peptidylprolyl isomerase domain and WD repeat containing 1)
- PPIH (peptidylprolyl isomerase H)
- PPIAL4F (peptidylprolyl isomerase A like 4F)
- LOC105371242
- NKTR (natural killer cell triggering receptor)
- PPIAL4D (peptidylprolyl isomerase A like 4D)
- PPIL3 (peptidylprolyl isomerase like 3)
- PPIB (peptidylprolyl isomerase B)
- PPIAL4G (peptidylprolyl isomerase A like 4G)
- PPIC (peptidylprolyl isomerase C)
- PPIG (peptidylprolyl isomerase G)
- PPIAL4C (peptidylprolyl isomerase A like 4C)

Link: http://amigo.geneontology.org/amigo/term/GO_0000413
